# protein farnesylation

Organism: Candida tropicalis MYA-3404
Source: Gene Ontology annotations
Aspect: biological process
Evidence codes: IEA electronic annotation

The covalent attachment of a farnesyl group to a protein.

Genes annotated directly (1):
- RAM1 (protein farnesyltransferase): acts upstream of or within, IEA

Identifier: GO:0018343
Synonyms: protein amino acid farnesylation
Parent terms: is a protein prenylation
